NAD+ metabolic process
Candidozyma auris, Gene Ontology annotations

The chemical reactions and pathways involving nicotinamide adenine dinucleotide (NAD+), a coenzyme that interconverts with its reduced form, NADH, in many redox and catabolic reactions.

Identifier: GO:0019674
Synonyms: NAD (oxidized) metabolic process; NAD (oxidized) metabolism; NAD metabolic process; NAD metabolism; nicotinamide adenine dinucleotide metabolic process; nicotinamide adenine dinucleotide metabolism
Parent terms: is a purine nucleotide metabolic process; is a nicotinamide nucleotide metabolic process
Child terms with annotated genes: NADP+ biosynthetic process (2); NAD+ biosynthetic process (9)
Aspect: biological process
Evidence codes: IEA electronic annotation

Genes annotated directly: acts upstream of or within, IEA (4):
- B9J08_004748
- CJI97_002316
- CJI97_004704
- B9J08_002125

Further genes annotated to more specific terms (9):
- B9J08_000273
- B9J08_001602
- B9J08_001991
- B9J08_002039
- CJI97_000274
- CJI97_001708
- CJI97_002182
- CJI97_003938
- CJI97_005403
